Organism: Homo sapiens
Source: Enrichr library Azimuth Cell Types 2021
Set type: marker genes of a cell type
Resource: https://azimuth.hubmapconsortium.org/

Genes (10):
ADIRF, C11orf96, COXFA4L2, CSRP2, ESAM, FABP4, GPX3, IGFBP4, IL24, RGS5

Gene set: Quiescent Stellate CL0002410
